Set: PMC6857727-Table 5.xlsx-BD Shared Down-Downregulated Genes Shared By BD At Both 6 And 24H
Species: Homo sapiens
Database: Enrichr library Rummagene signatures
Study: PMC6857727
Set type: gene sets mined from supplementary tables of open-access papers
Resource: https://rummagene.com/

Labelled down (16):
- EPHA4 (EPH receptor A4)
- LEFTY1 (left-right determination factor 1)
- MS4A6A (membrane spanning 4-domains A6A)
- MS4A6E (membrane spanning 4-domains A6E)
- NXPH3 (neurexophilin 3)
- OXGR1 (oxoglutarate receptor 1)
- PCK1 (phosphoenolpyruvate carboxykinase 1)
- PLCE1 (phospholipase C epsilon 1)
- PRSS1 (serine protease 1)
- PRSS2 (serine protease 2)
- PRSS3 (serine protease 3)
- PRSS3P2 (PRSS3 pseudogene 2)
- SERTM1 (serine rich and transmembrane domain containing 1)
- SMAD9 (SMAD family member 9)
- SYNDIG1L (synapse differentiation inducing 1 like)
- TGFB3 (transforming growth factor beta 3)
